Organism: Homo sapiens
Source: ChEA3 tissue library, lung
Content: genes co-expressed with the factor in samples of this tissue

Co-expressed genes (300):
ACTL6B, CACNA1B, ATP1A3, CAMKV, XKR7, KIF1A, KCNC1, CCDC92B, CHRNB2, BRSK2, GDAP1L1, SYP, PCDH8, NKAIN1, UNC13A, CARMIL3, CRMP1, CDK5R2, ATP2B3, CELF3, KIF5A, DPYSL5, LHFPL4, NRXN2, HPCA,
RAB39A, TMEM151B, FEV, SEPTIN3, BEX1, CCDC177, RIMS3, PDZD4, PPM1E, KCNQ2, TMEM179, FOXN4, RCOR2, RIMBP2, SLC8A2, NCAN, TLCD3B, SHISA7, CHRM4, CBLN1, RIMS4, SLIT1, HES6, EPHA8, IGSF21,
SCAMP5, SRL, ANKRD13B, UNC5A, BSN, RSPO4, KCNJ4, HOXC4, DLGAP3, HCN3, NCAM1, SLC17A6, MAPK8IP2, INSM1, SH3GL2, LRRC14B, FOXO6, KIF26A, GRIK3, STMN3, PRPH, CHD5, DSCAML1, TUBA1A, NMNAT2,
CDH22, PSD2, HMX2, CRHR1, PHF21B, NTN3, SULT4A1, BTBD17, KCNH2, BRSK1, ADAM22, PODXL2, MYT1, TCEAL5, SEMA6C, TMEM121B, GAL3ST3, CELSR3, SYNDIG1, SPTBN4, MTCL3, SCG3, KIF5C, ADGRL1, TMEM198,
OGDHL, CNTFR, LMO1, IL17RB, CACNG5, HOXD3, RUNDC3A, CPLX1, L1CAM, SCRT2, HMX3, ZDHHC22, DLL3, NXPH4, CABP7, ATF5, DRD2, SYN1, POU2F3, OLFM1, SELENOV, DPYSL3, FBLL1, RP4-604G5.3, RHBDL3,
POU2AF2, NEUROD6, CUX2, THSD7B, NHLH1, GPRIN1, RGS8, RASD2, MARCKSL1, PPP1R17, LZTS1, VWA5B2, DGKZ, WNK2, CKB, SLC18A3, TFDP1, SNAP91, FXYD6, GRIK5, SYT6, NEFH, ADCY1, GRM2, DDX1,
TMEM178B, MAPK8IP1, CCDC188, KCNH4, CRHR2, MAST1, MYB, AZGP1P1, MEX3A, STXBP5L, TP73, EFNA3, HOXA10, ESPN, DNAJC6, CLSTN2, MNX1, GNG3, MYCN, STMN1, UNC79, GPC2, VENTXP5, TUB, HRH3,
MAPT, SKOR1, CTNNA2, NHLH2, ST8SIA3, B4GALNT4, LINGO1, IGLVIVOR22-1, ADAM11, AVIL, TRIM9, JPH4, CAMK2N2, TMEM63C, WASF1, SH2D6, STMN2, IGSF9B, MPP2, DCX, RIPPLY2, HOXD9, ASCL2, REC8, MAZ,
PEX5L, LOC102724560, TLX1, IGSF9, UBE2SP2, UBE2QL1, RP11-555K2.2, LHX3, CDK5R1, HOXA9, FEZF1, CELSR2, NGB, FBXO41, SRRM3, FAM222A, OLIG1, AMER2, CBFA2T2, FBXL16, ADGRB2, INA, CNIH2, CRACD, PDIA2,
AC138647.1, APLP1, ARHGAP33, GPR12, BMP7, CPLX3, GDI1, TMEM132E, KLHDC8A, BARHL1, PSD, SNAP25, NKX2-4, NEB, HOXD10, C2CD4C, TTBK1, MAST2, ELAVL2, FNDC5, HMGN2, MPPED1, MCM2, KCNQ4, GNB3,
NBAS, TMEFF1, ENO2, B3GAT1, RP11-834C11.12, WSCD1, SCGB1D2, GLB1L2, HDAC2, JAG2, CHAT, RTN3, RBFOX1, NASP, KCNA2, PIMREG, TMEM229A, PSIP1, HS6ST3, NALF2, ZBTB12, OLFM3, CBX2, POU4F1, NMU,
SOBP, ASPNAT, KCNK9, NCAPD3, ESPNP, BMX, NYAP1, KDM1A, SV2A, PRIMA1, EN2, GNAO1, MEST, DISP3, SPSB4, PGBD5, ATP2B2, TMPRSS3, FAM163B, RP1-302G2.5, CRABP1, PLEKHG5, SBK1, TMEM74, PAQR4

Transcription factor: SCRT1 (scratch family transcriptional repressor 1)
